Gene list: microcarcinoma
Species: Homo sapiens
Database: Harmonizome dataset GeneRIF Biological Term Annotations
Set type: biological term
Association: gene-biological term associations from literature-supported statements describing functions of genes
Measurement: association by literature curation

Genes (17):
ANXA3, BRAF, CCND1, CRKL, EPCAM, FASLG, HGF, IDO1, LGALS3, MET, MUC1, MUC4, NQO1, RBL2, RET, TG, TSHR
